septin complex
Candida tropicalis MYA-3404, Gene Ontology annotations

A protein complex containing septins. Typically, these complexes contain multiple septins and are oligomeric.

Identifier: GO:0031105
Parent terms: is a protein-containing complex; part of cell cortex; part of septin cytoskeleton
Aspect: cellular component
Evidence codes: IEA electronic annotation

Genes annotated directly: part of, IEA (6):
CDC10, CDC11, CDC12, CDC3, SEP7, SPR3
